Saethre-Chotzen syndrome
Rattus norvegicus, Alliance of Genome Resources disease annotations

An acrocephalosyndactylia that has material basis in a genetic mutation in the TWIST1 gene which results in premature fusion located in skull.

Identifier: DOID:14768
Synonyms: acrocephalosyndactylies, type 3; acrocephalosyndactylies, type III; acrocephalosyndactyly III; acrocephalosyndactyly type III; ACS3; ACS III
Parent terms: is a autosomal dominant disease; is a acrocephalosyndactylia
Evidence codes: IEA electronic annotation

Associated genes (3):
- Fgfr2 (fibroblast growth factor receptor 2): implicated via orthology, IEA based on FGFR2 (Hsa)
- Twist1 (twist family bHLH transcription factor 1): implicated via orthology, IEA based on TWIST1 (Hsa), Twist1 (Mmu), hlh-8 (Cel)
- Twist2 (twist family bHLH transcription factor 2): implicated via orthology, IEA based on hlh-8 (Cel)
